Organism: Homo sapiens
Source: ChEA3 tissue library, other lower GI
Content: genes co-expressed with the factor in samples of this tissue

Co-expressed genes (300):
ZZZ3, ZNF644, SNX13, MED13, RLIM, SMCHD1, STAG1, ARHGAP5, RICTOR, LNPEP, AQR, CAND1, UBE3A, DMXL1, DICER1, ZNF148, ATP7A, ZNF518B, ACAP2, RC3H1, BRAF, CHD1, DYRK1A, ZNF12, PDS5A,
ATF7IP, TBL1XR1, PPIP5K2, LTN1, NHLRC2, SP3, BRWD3, LATS1, MKLN1, RIF1, N4BP2, ARID2, MIB1, XPO4, TRAPPC11, KLHL15, TOPBP1, UBR1, SMAD4, RNF169, ZNF484, PIK3CA, UBR3, PPP6R3, ZNF780B,
LIN7C, STAG2, USP33, ARL5A, TRPM7, EPC2, BRWD1, DENND4C, NUP133, PIK3C2A, TRAPPC8, ZBTB44, RB1CC1, ZNF638, HECTD1, ATAD2B, TPP2, WAPL, ICE1, OPA1, TOGARAM1, AHCTF1, ZC3H11A, BLTP3B, MATR3,
ZFX, PGAP1, MORC3, RASA1, BMPR1A, CDK17, CLOCK, ATE1, RBM12, DCP2, LRP6, ZBTB37, RAB3GAP2, PHF3, KLHL11, ARL5B, FBXO30, ZYG11B, CLASP2, ZDBF2, ZNF17, RGPD6, FBXL4, RAPGEF2, PIK3C3,
HACE1, UBA6, DIS3, PTBP2, ERBIN, NCBP1, DOP1A, RBM12B, ZBTB41, ITCH, USP37, UHRF2, PTAR1, PHC3, HCFC2, ZNF776, CAPN7, SENP6, STRN, ZBTB11, OTULIN, FEM1B, ZNF207, RAPGEF6, RBM27,
SLC35F5, SPAST, NUP58, ATF2, ARHGAP12, ARFGEF1, MON2, SPRED1, SOS2, UBE4A, SCYL2, APAF1, POU2F1, ZC3H12C, VPS54, PJA2, RO60, RAP2A, SKIC3, MSH6, ZMYM2, WDR36, AKAP11, VCPIP1, MARCHF7,
FER, SP4, ZNF678, MRPS30, WASHC4, NCKAP1, AGTPBP1, HNRNPLL, RELCH, PANK3, ZFP62, PHF20L1, PTPN4, GNAI3, RP11-536C10.3, LIN54, MALT1, CEP120, SOS1, BLTP1, MED23, HYCC1, TENT2, CCDC88A, PRKCI,
WDR7, ZNF451, LEMD3, GPBP1, RANBP2, RNGTT, SMARCA5, ZFYVE9, CHML, FNIP1, TRIP11, CSDE1, IPO11, ZBED6, RALGAPA1, SMARCAD1, SAMTOR, SMAD5, JMJD1C, MAP3K2, G3BP1, DCUN1D1, AFF4, USP38, MAP2K4,
MAP3K7, SCAF8, CRYBG3, SETX, RPS6KC1, ATP11C, CD47, BMPR2, NRIP1, USP24, ATP11B, CEP192, ZNF441, MEX3C, PCM1, TASOR, RHOT1, CNOT6L, CUL3, SPAG9, PCNX4, FBXO38, RC3H2, PIAS2, QSER1,
NPAT, ZMYM4, ZDHHC21, NEDD1, MFAP3, G2E3, USP15, TASOR2, KPNA4, FRS2, TRIP12, HECTD2, ZNF45, FOXN2, OSBPL8, TMEM106B, TET2, TRIM33, AGPS, GPATCH2L, ZNF627, CREB1, KIF5B, CASD1, YES1,
NEK7, PKN2, ZFR, ZNF417, DNAJB14, ASH1L, ZNF654, RAB22A, ZNF227, DHX15, DCLRE1A, EIF4B, RYK, CDK13, MGA, ATXN7, ZNF594, ZNF81, NAB1, TOP2B, ATG2B, PIK3R4, KANSL1L, PPM1A, PUS7L,
C9orf72, TMEM168, MAP4K3, NAA25, PPP1R12A, ZNF235, ROCK2, EPB41L5, PGM3, ZBTB34, GPAM, CACUL1, RNF217, UBR5, SCFD1, FGD6, HBS1L, SMAD2, KITLG, ZNF780A, TRIM23, RNF138, TMEM184C, NRAS, ZNF24

Transcription factor: RLF (RLF zinc finger)
